Childhood T Acute Lymphoblastic Leukemia
Homo sapiens, Enrichr library DisGeNET

Set type: genes associated with a disease
Resource: https://www.disgenet.org

Genes (32):
NXT1, CDKN2B, CCND2, TLX3, PLK1, JAK2, IL7, CDKN3, FBXW7, IL7R, PSMB6, TRBV20OR9-2, DLL1, NRAS, MRPL28, TP53, FGF23, MTAP, BCL2, SUB1, SAI1, TAL1, SMAD3, MUL1, YY1,
CBLL2, PRKN, CDKN2A, CCND3, ETV6, S100A4, CD6
